Organism: Homo sapiens
Source: Enrichr library Rummagene signatures
Set type: gene sets mined from supplementary tables of open-access papers
Resource: https://rummagene.com/

Labelled up (252):
ABTB2, ACSL3, ANKLE2, ANKRD12, ANXA5, ARHGDIA, ARHGEF2, ARRDC3, ARSJ, ATF4, ATP1A1, ATP2B1, ATXN10, AXL, B3GNT7, BCL6, BIRC3, BMP2, BRD2, BRD4, BRI3, BTG1, BTG2, CAMK2D, CAV1,
CAV2, CBR3, CCNI, CCT7, CD44, CD59, CD82, CDC42, CDO1, CEBPB, CEBPD, CITED2, CLMP, COTL1, CREB5, CREM, CSDE1, CSF1, CSNK1E, CSRNP1, CTNNAL1, CXCL1, CXCL2, CXCL3, CYLD,
CYP1B1, DFFA, DGKH, DLC1, DSE, DUSP1, DUSP2, EEF2, EIF3B, EIF4A2, EIF4G2, EIF4H, EIF5, EPS8, ERN1, FAT1, FGFR1, FNTA, FOSL1, FOSL2, G0S2, G3BP1, GBP1, GBP2, GBP3,
GCLM, GEM, GGNBP2, GLS, GLUL, HBP1, HDGF, HIVEP3, HMGA1, HMGN1, HMGN2, HNRNPD, HNRNPH1, HNRNPU, HSPA9, ICAM1, ID2, IER2, IER3, IER5, IFNGR2, IFRD1, IL11, IL33R, IL6ST,
IMPDH2, IRAK2, ISG20, ITPRIPL2, JAK1, JUN, JUNB, KCMF1, KDM6B, KIF5B, KLF2, KLF4, KLF5, KLF6, KLHL21, KMT2A, KPNB1, LAMB3, LIF, LIMS1, LMO4, LOX, LPAR1, LPP, LRRFIP1,
MAFG, MAP2K3, MAP4K4, MAPKAPK2, MARCHF7, MARCKS, MAST4, METRNL, MIDN, MRFAP1, MRFAP1L1, MT-ND1, MTHFD2, NCK1, NFKB1, NFKB2, NFKBIA, NFKBIB, NFKBIZ, NIBAN1, NOP56, NR1D1, OGFRL1, P3H2, PABPC1,
PABPC3, PDLIM4, PHC2, PHLDA1, PIM1, PIM3, PLK2, PLPP3, PMAIP1, PNISR, PPIG, PPP1CC, PRKAR1A, PRSS23, PSMD11, PSMD7, PTBP1, PTGS2, PTP4A2, PTPN2, PUF60, QKI, RAB21, RAP1B, RAP1BL,
RASD1, RASSF8, RELA, RELB, RHOB, RNF114, RNF19B, RPL13A, RPL23, RPL7, RPS2, RPS20, RYK, S100A16, SAMD4B, SAV1, SDCBP, SERPINA1, SESN2, SET, SETSIP, SF1, SLC15A4, SLC25A37, SLC39A14,
SLC43A3, SLC4A7, SLK, SMS, SMTN, SOCS2, SOCS3, SOD2, SOX9, SPRY2, SQSTM1, SRM, SRPK1, SRSF11, SRSF4, SRSF6, STK40, SVIL, TAPBP, TCP1, TGIF1, THAP4, TIAM1, TIFA, TNFAIP2,
TNFAIP8, TNFRSF11B, TNIP1, TPBG, TPTEP2-CSNK1E, TRAF1, TRAF4, TRIM28, TSC22D1, TUBB4B, UBA2, UBE2E3, UBE2H, UBE2Z, UGCG, UPP1, UQCRFS1, UQCRFS1P1, USP47, VCP, WAC, WDR1, WTAP, YBX3, YWHAH,
ZC3H12A, ZFP36L2

Gene list: PMC8858629-CTM2-12-e702-s005.xlsx-EC UP-Unnamed 0
Study: PMC8858629
